Organism: Drosophila melanogaster
Source: FlyEnrichr library GO Biological Process 2018
Set type: genes annotated to a Gene Ontology biological process

Genes (14):
Adar, ca, cd, CycJ, FBXO11, g, HPS1, HPS4, loqs, mael, p, r2d2, rb, vret

Gene set: regulation of gene silencing by RNA (GO:0060966)
